MP_IMPAIRED_HUMORAL_IMMUNE_RESPONSE
Mus musculus, MSigDB 2026.2.Mm, Mammalian Phenotype Ontology

impaired response of the immune system that mediates secreted antibodies produced in B cells

Exact source: MP:0020154

Members (41):
- Atm (ataxia telangiectasia mutated)
- Card11 (caspase recruitment domain family, member 11)
- Cd4 (CD4 antigen)
- Cd40 (CD40 antigen)
- Cd79a (CD79A antigen (immunoglobulin-associated alpha))
- Ciita (class II transactivator)
- Cr2 (complement receptor 2)
- Ctss (cathepsin S)
- Dclre1c (DNA cross-link repair 1C)
- Dock8 (dedicator of cytokinesis 8)
- Elmo1 (engulfment and cell motility 1)
- Fasl (Fas ligand)
- Itgb2 (integrin beta 2)
- Jak3 (Janus kinase 3)
- Lig4 (ligase IV, DNA, ATP-dependent)
- Lmbr1l (limb region 1 like)
- Lyn (Lyn proto-oncogene, Src family tyrosine kinase)
- Malt1 (MALT1 paracaspase)
- Mzb1 (marginal zone B and B1 cell-specific protein 1)
- Nfkb1 (nuclear factor of kappa light polypeptide gene enhancer in B cells 1, p105)
- Pax5 (paired box 5)
- Pik3ap1 (phosphoinositide-3-kinase adaptor protein 1)
- Pik3cd (phosphatidylinositol-4,5-bisphosphate 3-kinase catalytic subunit delta)
- Pnp (purine-nucleoside phosphorylase)
- Prkcb (protein kinase C, beta)
- Prkcq (protein kinase C, theta)
- Prkdc (protein kinase, DNA activated, catalytic polypeptide)
- Rac2 (Rac family small GTPase 2)
- Rel (Rel proto-oncogene, NFKB subunit)
- Rorc (RAR-related orphan receptor gamma)
- Rragc (Ras-related GTP binding C)
- Slfn2 (schlafen 2)
- Stk4 (serine/threonine kinase 4)
- Themis (thymocyte selection associated)
- Tnfrsf1a (tumor necrosis factor receptor superfamily, member 1a)
- Tnfsf13b (tumor necrosis factor (ligand) superfamily, member 13b)
- Traf3 (TNF receptor-associated factor 3)
- Trp53bp1 (transformation related protein 53 binding protein 1)
- Vav1 (vav guanine nucleotide exchange factor 1)
- Zap70 (zeta-chain (TCR) associated protein kinase)
- Zeb1 (zinc finger E-box binding homeobox 1)
